DLAT (Homo sapiens): relations recorded in curated interaction databases

DLAT interacts with AARS2 (BioGRID) [PMID 34079125]; ACAD9 (BioGRID) [PMID 22939629, 32877691]; ACE2 (BioGRID) [PMID 34709727]; ADRB2 (BioGRID) [PMID 23798571]; ALDH16A1 (BioGRID) [PMID 31536960]; ANLN (BioGRID) [PMID 31586073]; ANXA1 (IntAct) [PMID 23754495]; ARHGAP23 (IntAct/BioGRID) [PMID 32203420]; ARHGAP24 (BioGRID) [PMID 36168627]; ARHGAP39 (BioGRID) [PMID 32203420]; ARHGEF16 (IntAct/BioGRID) [PMID 32203420]; ARMC5 (BioGRID) [PMID 35687106]; ATP1B1 (BioGRID) [PMID 26344197]; ATP5F1B (IntAct) [PMID 28892042]; AUH (BioGRID) [PMID 32877691]; AURKAIP1 (IntAct/BioGRID) [PMID 29568061]; BAP1 (BioGRID) [PMID 35446349]; BIRC3 (BioGRID) [PMID 30948266]; BRD2 (BioGRID) [PMID 31753913]; C1QBP (IntAct/BioGRID) [PMID 26753982, 28892042]; C9orf78 (BioGRID) [PMID 35241646]; CANX (IntAct/BioGRID) [PMID 29568061]; CAPZA1 (BioGRID) [PMID 35831314]; CAPZB (BioGRID) [PMID 35271311]; CBL (BioGRID) [PMID 36470425].
DLAT interacts with CCNF (BioGRID) [PMID 36114006]; CDKN3 (BioGRID) [PMID 27432908]; CEP135 (IntAct) [PMID 35709258]; CFTR (IntAct) [PMID 36012204]; CHCHD1 (BioGRID) [PMID 32877691]; CHCHD3 (BioGRID) [PMID 31536960]; CISD3 (BioGRID) [PMID 27499296]; CLEC4D (BioGRID) [PMID 34709727]; CLEC4E (BioGRID) [PMID 34709727]; CLIP1 (BioGRID) [PMID 35271311]; CLPP (BioGRID) [PMID 32628020]; CNTROB (IntAct) [PMID 35709258]; COPS5 (IntAct/BioGRID) [PMID 21145461]; CORO1B (BioGRID) [PMID 31536960]; CORO1C (BioGRID) [PMID 31536960]; COX15 (BioGRID) [PMID 32877691]; COX4I1 (BioGRID) [PMID 34079125]; COX5B (BioGRID) [PMID 22939629]; COX8A (BioGRID) [PMID 34079125]; CRYZ (BioGRID) [PMID 32877691]; CS (BioGRID) [PMID 26344197, 32877691, 34079125]; CTSL (BioGRID) [PMID 34709727]; CUL1 (IntAct/BioGRID) [PMID 21145461]; CUL9 (BioGRID) [PMID 31343991]; CYC1 (BioGRID) [PMID 26344197].
DLAT interacts with DDX28 (IntAct) [PMID 28892042]; DHX9 (BioGRID) [PMID 31536960]; DLD (IntAct/BioGRID) [PMID 22939629, 26186194, 26344197, 28514442, 28892042, 33961781 and 1 more]; DLST (IntAct/BioGRID) [PMID 26344197, 28892042, 29128334]; DNAJC15 (BioGRID) [PMID 33957083]; DNAJC21 (BioGRID) [PMID 33957083]; DNAJC28 (BioGRID) [PMID 33957083]; DNAJC4 (BioGRID) [PMID 33957083]; DOCK6 (IntAct/BioGRID) [PMID 32203420]; DPP4 (BioGRID) [PMID 34709727]; DVL2 (BioGRID) [PMID 34299191]; EFTUD2 (BioGRID) [PMID 28515276]; EIF5A (BioGRID) [PMID 35831314]; EMC4 (BioGRID) [PMID 27342126]; EPRS1 (BioGRID) [PMID 31536960]; ERAL1 (IntAct) [PMID 28892042]; ESR2 (IntAct/BioGRID) [PMID 25604459, 29509190]; EXD2 (BioGRID) [PMID 32877691]; EXOC2 (BioGRID) [PMID 35831314]; EZH2 (BioGRID) [PMID 36517590]; FASTKD2 (IntAct) [PMID 28892042]; FASTKD5 (BioGRID) [PMID 32877691]; FBXW8 (BioGRID) [PMID 31343991]; FHIP1B (IntAct) [PMID 34882091]; FHIP2A (IntAct) [PMID 34882091].
DLAT interacts with FHIP2B (IntAct) [PMID 34882091]; FKBP5 (BioGRID) [PMID 35271311]; FOXD4 (IntAct/BioGRID) [PMID 28514442, 33961781]; GABARAPL1 (IntAct) [PMID 20562859]; GATD3 (BioGRID) [PMID 32877691]; GFM1 (BioGRID) [PMID 32877691]; HADHA (IntAct) [PMID 28892042]; HAPSTR1 (BioGRID) [PMID 35776542]; HDAC6 (IntAct/BioGRID) [PMID 26496610]; HEATR3 (BioGRID) [PMID 35271311]; HECTD1 (BioGRID) [PMID 29511261]; HINT2 (BioGRID) [PMID 32877691]; HLA-B (IntAct) [PMID 17353931]; HMGB1 (IntAct/BioGRID) [PMID 31694235]; HPD (BioGRID) [PMID 31537781]; HSCB (BioGRID) [PMID 33957083]; HSD17B4 (BioGRID) [PMID 31536960]; HSPA1L (BioGRID) [PMID 22939629]; HSPA5 (IntAct) [PMID 28892042]; HSPA8 (BioGRID) [PMID 31536960]; HSPA9 (IntAct/BioGRID) [PMID 28892042, 33957083]; HSPD1 (IntAct/BioGRID) [PMID 28892042, 29568061]; HUNK (IntAct) [PMID 35914814]; IFI16 (BioGRID) [PMID 31665637]; IFITM1 (BioGRID) [PMID 34709727].
DLAT interacts with IFITM3 (BioGRID) [PMID 34709727]; ILF3 (BioGRID) [PMID 31536960]; JUN (IntAct) [PMID 25609649]; KARS1 (BioGRID) [PMID 31536960]; KCTD10 (BioGRID) [PMID 31280863]; KIF14 (BioGRID) [PMID 31586073]; KIF23 (BioGRID) [PMID 31586073]; KRT17 (BioGRID) [PMID 29859926]; LARS1 (BioGRID) [PMID 31536960]; LATS1 (BioGRID) [PMID 35941108]; LGALS9 (BioGRID) [PMID 31995728]; LMAN1 (BioGRID) [PMID 26344197]; LRPPRC (IntAct/BioGRID) [PMID 28892042, 31536960, 32877691]; MALSU1 (IntAct) [PMID 28892042]; MAP1LC3A (IntAct) [PMID 20562859]; MAP1LC3B (IntAct) [PMID 20562859]; MCAT (IntAct) [PMID 28892042]; MCUB (BioGRID) [PMID 32877691]; MCUR1 (BioGRID) [PMID 32877691]; MDH2 (BioGRID) [PMID 32877691]; MDM2 (BioGRID) [PMID 24147044]; METTL14 (BioGRID) [PMID 36597993]; METTL15 (BioGRID) [PMID 32877691]; METTL17 (BioGRID) [PMID 32877691]; MGST3 (IntAct) [PMID 29568061].
DLAT interacts with MIEF1 (IntAct) [PMID 28892042]; MIF (BioGRID) [PMID 33961781]; MKI67 (IntAct/BioGRID) [PMID 26949251]; MMGT1 (BioGRID) [PMID 22939629]; MRM1 (BioGRID) [PMID 29568061]; MRM3 (IntAct) [PMID 28892042]; MRPL1 (BioGRID) [PMID 22939629]; MRPL11 (BioGRID) [PMID 32877691]; MRPL58 (BioGRID) [PMID 32877691]; MRPS12 (BioGRID) [PMID 32877691]; MRPS26 (BioGRID) [PMID 32877691]; MRRF (BioGRID) [PMID 32877691]; MTERF3 (IntAct) [PMID 28892042]; MTERF4 (IntAct) [PMID 28892042]; MTG1 (BioGRID) [PMID 32877691]; MTG2 (IntAct/BioGRID) [PMID 28892042, 32877691]; MTIF2 (BioGRID) [PMID 32877691]; MTIF3 (BioGRID) [PMID 32877691]; MTNAP1 (BioGRID) [PMID 32877691]; MTRES1 (BioGRID) [PMID 32877691]; MTRF1 (BioGRID) [PMID 32877691]; MTRF1L (BioGRID) [PMID 32877691]; MTRFR (BioGRID) [PMID 32877691]; MYC (BioGRID) [PMID 29467282, 36424410, 36708875]; MYCN (BioGRID) [PMID 35013218].
DLAT interacts with NAA10 (BioGRID) [PMID 35831314]; NCAPD3 (IntAct) [PMID 29028794]; NDUFAB1 (IntAct) [PMID 28892042]; NDUFS2 (BioGRID) [PMID 26344197]; NDUFS4 (BioGRID) [PMID 22939629]; NF2 (BioGRID) [PMID 26549023]; NGRN (BioGRID) [PMID 32877691]; NOA1 (IntAct) [PMID 28892042]; NR3C1 (BioGRID) [PMID 35124280]; NSUN4 (IntAct) [PMID 28892042]; NTRK1 (BioGRID) [PMID 25921289]; OBSL1 (BioGRID) [PMID 31343991]; OGDH (IntAct/BioGRID) [PMID 22939629, 26344197, 28892042]; OTC (BioGRID) [PMID 32877691]; PAGE4 (BioGRID) [PMID 32698014]; PARP1 (BioGRID) [PMID 35013556]; PARS2 (BioGRID) [PMID 31536960]; PCLAF (BioGRID) [PMID 21628590]; PDHA1 (IntAct/BioGRID) [PMID 22939629, 26344197, 28892042, 34079125, 35831314]; PDHA2 (BioGRID) [PMID 22939629]; PDHB (IntAct/BioGRID) [PMID 14638692, 18206651, 26186194, 26344197, 28514442, 28892042 and 2 more]; PDHX (BioGRID) [PMID 14638692, 21988832, 22939629, 31536960, 35831314]; PDK1 (IntAct/BioGRID) [PMID 11978179, 28892042, 29568061]; PDK2 (IntAct/BioGRID) [PMID 11978179, 12816949, 28892042]; PDK3 (BIND/IntAct/DIP/BioGRID) [PMID 11978179, 15861126, 17683942, 28514442, 28892042, 33961781].
DLAT interacts with PINK1 (BioGRID) [PMID 31300519]; PLEKHA4 (BioGRID) [PMID 31091453]; PLEKHG7 (IntAct/BioGRID) [PMID 32203420]; PMPCA (BioGRID) [PMID 32877691]; PMPCB (BioGRID) [PMID 32877691]; POC5 (IntAct) [PMID 35709258]; POLRMT (IntAct) [PMID 28892042]; PPT1 (BioGRID) [PMID 25865307, 26217791]; PRKD3 (IntAct/BioGRID) [PMID 21988832]; PRKN (BioGRID) [PMID 35509820]; PRMT1 (BioGRID) [PMID 34728620]; PRNP (IntAct/BioGRID) [PMID 29791485]; PSMA3 (BioGRID) [PMID 22079093]; PTCD1 (IntAct) [PMID 28892042]; RAB5A (IntAct/BioGRID) [PMID 29568061]; RAB9A (IntAct/BioGRID) [PMID 29568061]; RAF1 (BioGRID) [PMID 36244648]; RARS1 (BioGRID) [PMID 31536960]; RBM39 (BioGRID) [PMID 28302793]; RECQL4 (BioGRID) [PMID 29229926]; RHOG (BioGRID) [PMID 31871319]; RPS6KA6 (BioGRID) [PMID 31678930]; RPUSD3 (BioGRID) [PMID 32877691]; RPUSD4 (BioGRID) [PMID 32877691]; SDHB (BioGRID) [PMID 26344197].
DLAT interacts with SFXN1 (IntAct/BioGRID) [PMID 29568061]; SIRT3 (IntAct) [PMID 25525879]; SIRT4 (IntAct) [PMID 25525879]; SIRT7 (BioGRID) [PMID 22586326]; SLIRP (IntAct/BioGRID) [PMID 28892042, 32877691]; SND1 (BioGRID) [PMID 31536960]; SSBP1 (BioGRID) [PMID 32877691]; STAT5A (IntAct/BioGRID) [PMID 26496610, 33961781]; STAT5B (IntAct/BioGRID) [PMID 26496610]; STIP1 (BioGRID) [PMID 33239621]; SURF1 (BioGRID) [PMID 32877691]; SYDE2 (BioGRID) [PMID 32203420]; SYNCRIP (BioGRID) [PMID 22939629]; TACO1 (BioGRID) [PMID 32877691]; TAL1 (IntAct/BioGRID) [PMID 35140242]; TBC1D32 (BioGRID) [PMID 32060556]; TBRG4 (BioGRID) [PMID 32877691]; TCF7L2 (BioGRID) [PMID 27684187]; TFB1M (IntAct) [PMID 28892042]; TGOLN2 (IntAct/BioGRID) [PMID 29568061]; TIMM29 (BioGRID) [PMID 32877691]; TMPRSS11B (BioGRID) [PMID 34709727]; TMPRSS2 (BioGRID) [PMID 34709727]; TOP3B (BioGRID) [PMID 34709727]; TRIM25 (BioGRID) [PMID 29117863].
DLAT interacts with TRIM37 (BioGRID) [PMID 33194618]; TRIM67 (BioGRID) [PMID 36215168]; TRMT61B (IntAct/BioGRID) [PMID 29568061]; TRUB2 (BioGRID) [PMID 32877691]; TSFM (BioGRID) [PMID 31536960, 32877691]; TSG101 (BioGRID) [PMID 19542561]; TUFM (BioGRID) [PMID 32877691]; UBE3A (BioGRID) [PMID 29511261]; UBR7 (BioGRID) [PMID 29511261]; USP15 (BioGRID) [PMID 33378683]; VIRMA (BioGRID) [PMID 29507755]; VWA8 (BioGRID) [PMID 32877691]; WWOX (BioGRID) [PMID 30619736]; XRCC6 (BioGRID) [PMID 31536960]; YAP1 (BioGRID) [PMID 30472188]; YARS2 (IntAct) [PMID 28892042]; YBX1 (IntAct) [PMID 28892042].
DLAT is affected by (R)-lipoate (IntAct) [PMID 14681455, 16436377, 19081061, 19240034, 24534072, 29608861]; FAD (IntAct) [PMID 14681455, 16436377, 19081061, 19240034, 24534072, 29608861]; thiamine(1+) diphosphate(3-) (IntAct) [PMID 3174635, 9045657, 12651851, 14681455, 15946682, 16049940 and 9 more].
DLAT is in a complex with DLD (IntAct) [PMID 14681455, 16436377, 19081061, 19240034, 24534072, 29608861]; PDHA1 (IntAct) [PMID 14681455, 19081061, 19240034, 24534072, 29608861]; PDHA2 (IntAct) [PMID 14681455, 16436377, 19081061, 19240034, 24534072, 29608861]; PDHB (IntAct) [PMID 14681455, 16436377, 19081061, 19240034, 24534072, 29608861]; PDHX (IntAct) [PMID 14681455, 16436377, 19081061, 19240034, 24534072, 29608861].